Organism: Drosophila melanogaster
Source: Alliance of Genome Resources curated wild-type expression

Genes expressed here (39):
- Oct-TyrR (Octopamine-Tyramine receptor): (adult stage, in situ reporter) PMID:25743690
- Ir47a (Ionotropic receptor 47a): (adult stage, RT-PCR) PMID:25123314
- Hr38 (Hormone receptor-like in 38): (pharate adult stage P10, in situ reporter) PMID:9649534; (pharate adult stage P15, in situ reporter) PMID:9649534; 11 more
- Galphaq (G protein alpha subunit q): (adult stage, in situ reporter) PMID:8524786; (adult stage, immunohistochemistry) PMID:8524786
- Ir56b (Ionotropic receptor 56b): (adult stage, RT-PCR) PMID:25123314
- Gr64f (Gustatory receptor 64f): (adult stage, RT-PCR) PMID:22057190
- per (period): (adult stage, in situ reporter) PMID:10842219
- fuss (fussel): (adult stage, immunohistochemistry) PMID:30730884
- Gr8a (Gustatory receptor 8a): (adult stage, in situ reporter) PMID:36691619
- Itpr (Inositol 1,4,5,-trisphosphate receptor): (adult stage, immunohistochemistry) PMID:7556937
- mir-310 (mir-310 stem loop): (adult stage, in situ reporter) PMID:20615957
- Gr32a (Gustatory receptor 32a): (adult stage, in situ reporter) PMID:15210117
- Gr5a (Gustatory receptor 5a): (adult stage, in situ reporter) PMID:15210117
- Lkr (Leucokinin receptor): (adult stage, in situ reporter) PMID:30457986
- Gr64d (Gustatory receptor 64d): (adult stage, RT-PCR) PMID:22057190
- Gr28b (Gustatory receptor 28b): (adult stage, in situ reporter) PMID:23925112; (adult stage, in situ reporter) PMID:15210117
- nompC (no mechanoreceptor potential C): (pharate adult stage, RNA in situ) PMID:10744543
- Ir56d (Ionotropic receptor 56d): (adult stage, RT-PCR) PMID:25123314
- Snmp1 (Sensory neuron membrane protein 1): (adult stage, RNA in situ) PMID:17943085
- btd (buttonhead): (adult stage, in situ reporter) PMID:14561634
- Gr64e (Gustatory receptor 64e): (adult stage, RT-PCR) PMID:22057190
- Tmem63 (Transmembrane protein 63): (adult stage, in situ reporter) PMID:38388853
- Gr64a (Gustatory receptor 64a): (adult stage, RT-PCR) PMID:22057190
- tim (timeless): (adult stage, in situ reporter) PMID:10842219
- Gr66a (Gustatory receptor 66a): (adult stage, in situ reporter) PMID:15210117; (adult stage, in situ reporter) PMID:27145030
- Gr22e (Gustatory receptor 22e): (adult stage, in situ reporter) PMID:15210117
- dsx (doublesex): (adult stage, in situ reporter) PMID:20305646; (adult stage, in situ reporter) PMID:20454565; 1 more
- Gr64b (Gustatory receptor 64b): (adult stage, RT-PCR) PMID:22057190
- Gr47a (Gustatory receptor 47a): (adult stage, in situ reporter) PMID:15210117
- Obp19d (Odorant-binding protein 19d): (adult stage, RNA in situ) PMID:7545907; (adult stage, in situ reporter) PMID:11456419
- Mvl (Malvolio): (adult stage, in situ reporter) PMID:7621816
- trpl (transient receptor potential-like): (adult stage, western) PMID:24013593
- Ir25a (Ionotropic receptor 25a): (adult stage, RNA in situ) PMID:19135896
- Ir76b (Ionotropic receptor 76b): (adult stage, RNA in situ) PMID:19135896; (adult stage, in situ reporter) PMID:27145030
- pain (painless): (adult stage, RT-PCR) PMID:22073144; (adult stage, in situ reporter) PMID:22073144
- Obp56d (Odorant-binding protein 56d): (adult stage, RNA in situ) PMID:12213773
- Gr59a (Gustatory receptor 59a): (adult stage, in situ reporter) PMID:15210117
- Gr59b (Gustatory receptor 59b): (adult stage, in situ reporter) PMID:15210117
- Gr64c (Gustatory receptor 64c): (adult stage, RT-PCR) PMID:22057190

Further genes annotated to more specific terms (121):
18w alka anox ap ase ATP7 CG17760 ChAT cnc croc cta Cyp4d21 Desat1 Desi Dfd dpr1 ds Eaat2 Eip93F GABA-B-R2 Galphaf Galphai Galphao Galphas Gbeta13F
Gbeta5 Ggamma1 Ggamma30A Gr22b Gr22c Gr22d Gr22f Gr23a Gr28a Gr2a Gr33a Gr36a Gr36b Gr36c Gr39a Gr39b Gr43a Gr57a Gr58b Gr59c Gr59d Gr61a Gr89a Gr92a Gr93a
Gr93b Gr93d Gr98b Gr98c Gr98d gt Gyc89Da Gyc89Db Ir11a Ir56a Ir60c Ir60d Ir62a Ir7a Ir7c Ir94b Ir94e Lk lncRNA:sphinx mir-279 mtt NaCP60E nan nocte nrm
Nup205 Obp19b Obp19c Obp49a Obp56b Obp56e Obp56g Obp57a Obp57b Obp57c Obp83cd Obp99b Octbeta2R Or23a Or33c Or42a Or46a Or59c Or71a Or85d Or85e Orco pdm3 Poxn ppk11
ppk23 ppk28 ppk29 pros psidin ptc qtc RtGEF scrib sd SERCA ss Ten-m Tmc to trol TrpA1 Tusp vvl Wnt2 Wnt6

Structure: proboscis
The trunk-like extension of adult head, forming a protrusible sucking proboscis for the ingestion of liquid food (pg 425 Miller et al., 1950; pg 383, Ferris et al., 1950).
Identifier: FBbt:00004535
Parent terms: is a organism subdivision; is a ventral ectoderm derivative; part of mouthpart
Child terms with annotated genes: adult pharynx (29); apodeme of rostrum-haustellum joint (1); rostrum (70); haustellum (10); distiproboscis (94)
